microRNA set: cellular response to topologically incorrect protein
Species: Mus musculus
Database: miEAA, miRPathDB GO Biological process mature

microRNAs (1):
mmu-miR-33-5p
